microRNA set: negative regulation of prostaglandin biosynthetic process (GO:0031393)
Species: Mus musculus
Database: miEAA, GO Annotations indirect mature

microRNAs (12):
- mmu-miR-7b-5p
- mmu-miR-34a-5p
- mmu-miR-138-5p
- mmu-miR-9-5p
- mmu-miR-29b-3p
- mmu-miR-199a-5p
- mmu-miR-146b-5p
- mmu-miR-204-5p
- mmu-miR-217-5p
- mmu-miR-22-3p
- mmu-miR-195a-5p
- mmu-miR-200a-3p
